Organism: Mus musculus
Source: MSigDB 2026.2.Mm, GO cellular component

Members (977):
2310079G19Rik, 3425401B19Rik, Abcc9, Abi2, Ablim2, Abra, Abraxas2, Ackr2, Acta1, Acta2, Actb, Actbl2, Actc1, Acte1, Actg1, Actg2, Actn1, Actn2, Actn3, Actn4, Actr3, Adamts10, Adamtsl3, Adamtsl4, Adamtsl5,
Adora2a, Adprhl1, Adra1a, Afap1, Ahnak, Ahnak2, Aif1, Aif1l, Ak1, Akap13, Akap4, Akna, Aknad1, Aldoa, Alppl2, Amot, Ank1, Ank2, Ank3, Ankrd1, Ankrd2, Ankrd23, Anxa1, Anxa5, Apc,
Apc2, Apoe, Arf1, Arfgef2, Arhgap18, Arhgap4, Arhgef2, Arhgef25, Arl3, Arl6, Arpc2, Arpc3, Asb2, Aspm, Atat1, Atp2a1, Atp2b4, Aurka, Aurkb, Aurkc, Avil, Bag2, Bag3, Baiap2, Bbln,
Bcas3, Bcl10, Bcl2l11, Bex4, Bex6, Bfsp1, Bfsp2, Bgn, Bicd1, Bin1, Birc5, Bloc1s6, Bmp10, Bod1, Bysl, Cab39, Cacna1c, Cacna1d, Cacna1s, Cald1, Calm1, Calm2, Calm3, Camsap1, Camsap2,
Camsap3, Capn3, Capn6, Capzb, Car3, Carmil1, Casp1, Casp14, Casq1, Casq2, Cav3, Cavin4, Ccdc57, Ccdc66, Ccsap, Cct2, Cct3, Cct4, Cct5, Cct6a, Cct7, Cct8, Cd2ap, Cdk1, Cdk2ap2,
Cdk5, Cdk5r1, Cdk5rap2, Cdk5rap3, Cenpe, Cenpv, Cep162, Cep295, Cep57, Cep57l1, Cfap100, Cfap107, Cfap126, Cfap141, Cfap144, Cfap161, Cfap20, Cfap206, Cfap210, Cfap276, Cfap45, Cfap52, Cfap53, Cfap68, Cfap77,
Cfap90, Cfap95, Cfap96, Cfl2, Chmp1a, Chmp1b, Chmp2a, Chmp2b, Chmp3, Chmp4b, Chmp4c, Chmp5, Chmp6, Chmp7, Cimap1a, Cimap1d, Cimip2a, Cimip2b, Cimip2c, Ckap5, Clasp1, Clasp2, Cldn11, Clip1, Clip2,
Clip3, Clip4, Clmp, Cltc, Cmya5, Cnp, Cobl, Col16a1, Col18a1, Col6a1, Col6a2, Col6a3, Col6a4, Col6a5, Col6a6, Col8a1, Col8a2, Coro1a, Coro1b, Coro1c, Coro2a, Coro2b, Coro6, Coro7, Cotl1,
Crhbp, Cryab, Csnk1a1, Csnk1d, Cspp1, Csrp1, Csrp2, Csrp3, Cst3, Ctnnb1, Ctps1, Ctps2, Ctsh, Cttn, Cul3, Cyld, Cyp2a12, Cyp2a22, Cyp2a4, Cyp2a5, Dag1, Dapk3, Daxx, Dbi, Dbn1,
Dbnl, Dcdc2a, Dcdc2b, Dcdc2c, Dcn, Dctn1, Dctn3, Dctn4, Dcx, Dcxr, Ddx6, Dek, Des, Diaph1, Diaph2, Diaph3, Disc1, Dlc1, Dlg1, Dmd, Dmtn, Dnai7, Dnaja3, Dnajb4, Dnajb6,
Dnm1, Dnm1l, Dnm2, Dnm3, Dpp9, Dpysl2, Dpysl3, Drd4, Dsp, Dst, Dusp21, Dusp22, Dvl1, Dync1h1, Dync1i2, Dync2h1, Dynlt3, Dyrk1a, Dysf, Efcab6, Efemp1, Efemp2, Efhb, Efhc1, Efhc2,
Eif3a, Eif6, Eln, Emilin1, Emilin2, Emilin3, Eml1, Eml3, Eml4, Enkd1, Enkur, Eppk1, Espn, Evpl, Ezr, Fam110a, Fam161a, Fam161b, Fam83h, Fbf1, Fbln1, Fbln2, Fbln5, Fbln7, Fbn1,
Fbn2, Fbp2, Fbxl22, Fbxo22, Fbxo32, Fermt2, Fgf13, Fhdc1, Fhl2, Fhl3, Fhod3, Fkbp1a, Fkbp1b, Fkrp, Flacc1, Flna, Flnb, Flnc, Fmn1, Fmn2, Fn1, Frg1, Fsd1, Fxr1, Fyn,
Gas2l1, Gas2l2, Gas7, Gas8, Gck, Gdpd2, Gfap, Ggps1, Gja1, Gjb6, Glrx3, Gm5414, Gm5478, Gng12, Gper1, Gramd2b, Grin2b, Grip1, Grk3, Gsk3a, Gsk3b, Gsn, Gtse1, Habp4, Haus1,
Haus2, Haus3, Haus4, Haus5, Haus6, Haus7, Haus8, Hck, Hcls1, Hdac4, Hdac6, Hid1, Hnrnpu, Homer1, Hrc, Hspa8, Hspb1, Hspg2, Hsph1, Htr2a, Ido1, Ift70a1, Ift70a2, Ift70b, Igbp1,
Igfn1, Ilk, Ina, Inpp5d, Iqgap1, Iqgap2, Itgb1bp2, Jam3, Jph1, Jph2, Jup, Kat2b, Katnal1, Katnal2, Katnb1, Kbtbd13, Kcna5, Kcnab2, Kcne1, Kcnj8, Kcnn1, Kcnn2, Kcnn3, Kctd6, Keap1,
Kif11, Kif12, Kif13a, Kif13b, Kif14, Kif15, Kif16b, Kif17, Kif18a, Kif18b, Kif19a, Kif19b, Kif1a, Kif1b, Kif1c, Kif20a, Kif20b, Kif21a, Kif21b, Kif22, Kif23, Kif24, Kif27, Kif28, Kif2a,
Kif2b, Kif2c, Kif3a, Kif3b, Kif3c, Kif5a, Kif5b, Kif5c, Kif6, Kif7, Kif9, Kifap3, Kifc1, Kifc2, Kifc5b, Klhl21, Klhl22, Klhl40, Klhl41, Knstrn, Kntc1, Kptn, Krt1, Krt10, Krt12,
Krt13, Krt14, Krt15, Krt16, Krt17, Krt18, Krt19, Krt2, Krt20, Krt23, Krt24, Krt25, Krt26, Krt27, Krt28, Krt31, Krt32, Krt33a, Krt33b, Krt34, Krt35, Krt36, Krt39, Krt4, Krt40,
Krt42, Krt5, Krt6a, Krt6b, Krt7, Krt71, Krt72, Krt73, Krt75, Krt76, Krt77, Krt78, Krt79, Krt8, Krt80, Krt81, Krt82, Krt83, Krt84, Krt85, Krt86, Krt87, Krt9, Krt90, Krtap1-3,
Krtap1-4, Krtap1-5, Krtap10-10, Krtap10-21, Krtap10-22, Krtap10-23, Krtap10-24, Krtap10-26, Krtap10-27, Krtap10-28, Krtap10-30, Krtap10-31, Krtap10-32, Krtap10-33, Krtap10-34, Krtap10-35, Krtap10-4, Krtap11-1, Krtap12-1, Krtap12-20, Krtap12-21, Krtap12-22, Krtap12-23, Krtap13, Krtap13-1,
Krtap13-20, Krtap13-21, Krtap13-22, Krtap13-23, Krtap13-24, Krtap16-1, Krtap24-1, Krtap26-1, Krtap27-1, Krtap3-1, Krtap3-2, Krtap3-3, Krtap31-1, Krtap31-2, Krtap31-3, Krtap4-1, Krtap4-13, Krtap4-16, Krtap4-2, Krtap4-20, Krtap4-21, Krtap4-22, Krtap4-23, Krtap4-24, Krtap4-25,
Krtap4-26, Krtap4-27, Krtap4-6, Krtap4-7, Krtap4-8, Krtap4-9, Krtap5-25, Krtap9-1, Krtap9-20, Krtap9-21, Krtap9-22, Krtap9-3, Krtap9-5, Ky, Lcp1, Ldb3, Ldlrap1, Lima1, Lman1, Lmna, Lmnb1, Lmnb2, Lmntd2, Lmod1, Lmod2,
Lmod3, Lox, Loxl1, Loxl2, Loxl3, Loxl4, Lrpprc, Lrrc10, Lrrc39, Lrrc49, Ltbp1, Ltbp2, Ltbp3, Ltbp4, Luzp1, Macf1, Map10, Map1a, Map1b, Map1s, Map2k1, Map2k2, Map3k1, Map3k11, Map4,
Map6, Map6d1, Map7d2, Map9, Mapre1, Mapre2, Mapre3, Mapt, Marcks, Mark2, Matcap1, Mef2c, Mefv, Mfap1a, Mfap1b, Mfap2, Mfap3, Mfap4, Mfap5, Mical1, Mical2, Mid1, Mid2, Misp, Mmp2,
Mmrn1, Mmrn2, Mns1, Mt3, Mta1, Mtcl1, Mtcl2, Mtcl3, Mtm1, Mtmr12, Mtus2, Mybpc1, Mybpc2, Mybpc3, Mybph, Mybphl, Myh1, Myh10, Myh11, Myh13, Myh14, Myh15, Myh2, Myh3, Myh4,
Myh6, Myh7, Myh7b, Myh8, Myh9, Myl1, Myl12b, Myl2, Myl3, Myl4, Myl7, Myl9, Myo18a, Myo18b, Myo1a, Myo1b, Myo1c, Myo1f, Myo3a, Myo5a, Myo6, Myo9a, Myo9b, Myod1, Myom1,
Myom2, Myom3, Myot, Myoz1, Myoz2, Myoz3, Mypn, Myzap, Narf, Nav3, Nbr1, Nckap1, Nckap5, Nckap5l, Ndrg1, Neb, Nebl, Nefh, Nefl, Nefm, Nes, Nexn, Nin, Nme1, Nme2,
Nme7, Nos1, Nos1ap, Npnt, Nrap, Nrp1, Numa1, Nusap1, Obscn, Ocm, Odam, Odf1, Odf2, Odf4, Opa1, Pacrg, Pafah1b1, Pak1, Palld, Parp4, Parva, Parvb, Pawr, Pcp4, Pde4b,
Pde4d, Pde4dip, Pdlim1, Pdlim2, Pdlim3, Pdlim4, Pdlim5, Pdlim7, Pecam1, Pgm1, Pgm5, Pierce1, Pierce2, Pkp2, Plec, Plk1, Pls1, Pls3, Pof1b, Polb, Polr2m, Ppl, Ppp1r12a, Ppp1r12b, Ppp2r5a,
Ppp3ca, Ppp3cb, Prkd1, Prph, Psen2, Psma6, Psrc1, Ptges3, Pycard, Pygm, Pyroxd1, Rab11a, Rab3d, Rac1, Rac2, Rac3, Radil, Reep1, Reep2, Reep3, Reep4, Rem1, Rhoq, Ribc1, Ribc2,
Rmdn1, Rmdn2, Rmdn3, Rnf4, Ror2, Rpgrip1l, Rpl15, Rpl17, Rpl4, Rpl6, Rpl7, Rsph1, Rtl1, Rtn2, Ryr1, Ryr2, Ryr3, S100a1, Saa1, Saa2, Saa3, Sarm1, Saxo1, Saxo2, Saxo4,
Scn1a, Scn3b, Scn5a, Scn8a, Sco1, Sco2, Sctr, Sdc4, Selenos, Septin2, Septin9, Serp1, Sh2b2, Shank2, Shroom4, Shtn1, Simc1, Sirt2, Ska1, Ska2, Ska3, Slain1, Slain2, Slc1a4, Slc2a1,
Slc4a1, Slc8a1, Slc8a2, Slc8a3, Slmap, Smn1, Smpx, Smtnl1, Snca, Snph, Sorbs2, Spaca9, Spag4, Spag5, Spag8, Spast, Specc1, Specc1l, Spef1, Sphkap, Spmip10, Spmip11, Spmip5, Spmip6, Spmip8,
Spmip9, Spry2, Sptan1, Sptbn1, Sptbn4, Sqstm1, Src, Sri, Srprb, Ssna1, Stk11, Stub1, Styxl2, Svil, Sybu, Sync, Syne1, Syne2, Synj1, Synj2, Synm, Synpo, Synpo2, Synpo2l, Tbcb,
Tcap, Tchp, Tcp1, Tcp11l1, Tek, Tekt1, Tekt2, Tekt3, Tekt4, Tekt5, Tektip1, Tektl1, Tfpt, Tgfbi, Thsd4, Tiam1, Timp4, Tjp1, Tlk2, Tmem214, Tmem232, Tmod1, Tmod2, Tmod3, Tmod4,
Tmsb15a, Tmsb15b1, Tmsb15b2, Tnk2, Tnnc1, Tnnc2, Tnni1, Tnni2, Tnni3, Tnnt1, Tnnt2, Tnnt3, Togaram1, Togaram2, Tpgs1, Tpgs2, Tpm1, Tpm2, Tpm3, Tpm4, Tppp, Tppp2, Tppp3, Tpt1, Tpx2,
Trim32, Trim54, Trim63, Trip10, Trpc1, Trpv4, Tsc1, Ttl, Ttll1, Ttn, Tuba1a, Tuba1b, Tuba1c, Tuba4a, Tuba8, Tubal3, Tubb1, Tubb2a, Tubb2b, Tubb3, Tubb4a, Tubb4b, Tubb5, Tubb6, Tubd1,
Tube1, Tubg1, Tubg2, Tubgcp3, Tuft1, Twf1, Twf2, Txndc2, Unc45b, Upp2, Vcan, Vcl, Vim, Vmac, Vps11, Vps16, Vps18, Vtn, Was, Wdr44, Wdr47, Whrn, Wipf1, Xirp2, Yes1,
Zfp804a, Zw10

Gene list: GOCC_SUPRAMOLECULAR_POLYMER
supramolecular polymer
Exact source: GO:0099081
